Organism: Mus musculus
Source: DIANA-TarBase v9

Targets supported by HITS-CLIP (1):
- Zfp800 (zinc finger protein 800)

microRNA: mmu-miR-7651-3p
